Organism: Mus musculus
Source: Mouse Genome Informatics, Mammalian Phenotype annotations of single-gene genotypes

Genes whose perturbation gives this phenotype (9):
- Ip6k1 (inositol hexaphosphate kinase 1): Ip6k1<em1Seyk>/Ip6k1<em1Seyk> PMID:32252022
- Vps41 (VPS41 HOPS complex subunit): Vps41<tm1.1Ywd>/Vps41<tm1.1Ywd> PMID:22698281
- Col13a1 (collagen, type XIII, alpha 1): Col13a1<tm3.1Pih>/Col13a1<tm3.1Pih> PMID:28369367; Col13a1<tm4.1Pih>/Col13a1<tm4.1Pih> PMID:28369367
- Sh3glb2 (SH3-domain GRB2-like endophilin B2): Sh3glb2<Gt(OST224737)Lex>/Sh3glb2<Gt(OST224737)Lex> PMID:28455444
- Smap1 (small ArfGAP 1): Smap1<tm1.1Sata>/Smap1<tm1.1Sata> PMID:23434593
- Tbc1d24 (TBC1 domain family, member 24): Tbc1d24<tm1b(EUCOMM)Hmgu>/Tbc1d24<+> PMID:30335140
- Plcg2 (phospholipase C, gamma 2): Plcg2<em1Msasn>/Plcg2<em1Msasn> PMID:34254352
- Pten (phosphatase and tensin homolog): Pten<tm1.1Yxy>/Pten<tm1.1Yxy> PMID:31291551
- Eps15l1 (EGFR pathway substrate 15-like 1): Eps15l1<tm1.1Noff>/Eps15l1<tm1.1Noff> PMID:30692166

Further genes annotated to more specific terms (1):
- Abca13 (ATP-binding cassette, sub-family A member 13)

Phenotype: abnormal endocytosis
any anomaly in the vesicle-mediated transport process in which cells take up external materials or membrane constituents by the invagination of a small region of the plasma membrane to form a new membrane-bounded vesicle
Identifier: MP:0030951
Synonyms: abnormal endocytic import into cell; abnormal vesicle endocytosis
Parent terms: is a abnormal vesicle-mediated transport
Child terms with annotated genes: abnormal synaptic vesicle endocytosis (1)
